# C38D4.7 (C2H2-type domain-containing protein)

Organism: Caenorhabditis elegans
Source: GTRD 18.06
Method: at least one ChIP-seq meta-cluster of the factor in the promoter, -1000 to +100 bp from the transcription start site

Bound genes (30):
F38E11.14, sre-23, T03F7.8, atx-2, T28B4.t1, ecps-1, H09I01.4, T06C12.16, H09I01.2, mrps-28, mlcd-1, T03F7.14, ears-2, ZK994.t2, wrt-3, ZK994.7, uncp-18, T28B4.14, C04A11.t1, twk-5, C51F7.4, ZK265.10, C51F7.3, idhg-1, 21ur-13979,
Y43F8C.22, B0334.12, F41D9.t3, rpr-1, W03C9.9
